Disease: bacterial meningitis
Species: Rattus norvegicus
Database: Rat Genome Database disease ontology annotations
Description: A meningitis that has material basis in a bacterial infection.
Identifier: DOID:9470
Synonyms: bacterial meningitides
Parent terms: is a Central Nervous System Bacterial Infections; is a meningitis
Child terms with annotated genes: meningococcal meningitis (10); haemophilus meningitis (1); streptococcal meningitis (2); Pneumococcal Meningitis (23); Escherichia Coli Meningitis (3); Meningeal Tuberculosis (2)
Evidence codes: IEP expression pattern; ISO sequence orthology

Genes annotated directly (12):
- Ache (acetylcholinesterase): ISO PMID:21303225
- Bche (butyrylcholinesterase): ISO PMID:21303225
- Bdnf (brain-derived neurotrophic factor): IEP PMID:22683802; ISO PMID:16141791
- Cd46 (CD46 molecule): ISO PMID:16948860
- Chi3l1 (chitinase 3 like 1): severity, ISO PMID:11986266
- Crp (C-reactive protein): ISO PMID:6122844
- Mmp9 (matrix metallopeptidase 9): ISO PMID:10430840
- Ngf (nerve growth factor): IEP PMID:22683802
- Ntrk2 (neurotrophic receptor tyrosine kinase 2): ISO PMID:16141791
- Parp1 (poly (ADP-ribose) polymerase 1): susceptibility, ISO PMID:21651918
- S100b (S100 calcium binding protein B): ISO PMID:15105355
- Trem1 (triggering receptor expressed on myeloid cells 1): disease progression, ISO PMID:16786330

Further genes annotated to more specific terms (30):
- Adam17 (ADAM metallopeptidase domain 17)
- Aqp4 (aquaporin 4)
- Atm (ATM serine/threonine kinase)
- C9 (complement C9)
- Camp (cathelicidin antimicrobial peptide)
- Cfp (complement factor properdin)
- Cxcl1 (C-X-C motif chemokine ligand 1)
- Cysltr1 (cysteinyl leukotriene receptor 1)
- Cysltr2 (cysteinyl leukotriene receptor 2)
- Fcgr2a (Fc gamma receptor 2A)
- Ido1 (indoleamine 2,3-dioxygenase 1)
- Il4r (interleukin 4 receptor)
- Il6 (interleukin 6)
- Irak4 (interleukin-1 receptor-associated kinase 4)
- Lgals3 (galectin 3)
- Lgals9 (galectin 9)
- Marco (macrophage receptor with collagenous structure)
- Mir146a (microRNA 146a)
- Mmp13 (matrix metallopeptidase 13)
- Mmp2 (matrix metallopeptidase 2)
- Nod2 (nucleotide-binding oligomerization domain containing 2)
- Poldip2 (DNA polymerase delta interacting protein 2)
- Rela (RELA proto-oncogene, NF-kB subunit)
- Serping1 (serpin family G member 1)
- Slc11a1 (solute carrier family 11 member 1)
- Tlr2 (toll-like receptor 2)
- Tlr4 (toll-like receptor 4)
- Tlr7 (toll-like receptor 7)
- Tlr9 (toll-like receptor 9)
- Tnf (tumor necrosis factor)
